regulation of development, heterochronic
Homo sapiens, Harmonizome dataset GO Biological Process Annotations

Any process that modulates the consistent predetermined time point at which an integrated living unit or organism progresses from an initial condition to a later condition and the rate at which this time point is reached. (Gene Ontology, GO_0040034)

Link: http://amigo.geneontology.org/amigo/term/GO:0040034
Set type: biological process
Association: gene-biological process associations from curated gene annotations
Measurement: association by literature curation

Genes (12):
ASCL1, FGF9, GDPD5, HES1, HES3, HMGN1, NODAL, NR2E1, PAX6, RBPJ, SERPINE2, SOX5
